Organism: Homo sapiens
Source: Enrichr library Orphanet Augmented 2021
Set type: genes associated with a disease
Resource: http://www.orphadata.org/

Genes (101):
ABCA12, AHNAK2, ALDH7A1, AMOTL2, ANTXR1, APBB2, ARHGAP39, ARHGEF28, CACNB3, CAMSAP2, CAP2, CFAP263, CHST3, COL4A5, CTXN1, DAB2IP, DDAH1, DENND2B, DLG5, DNAH5, DST, DSTN, EFNA5, EFNB3, EGFR,
ENAH, EPB41L1, EPB41L4B, EPN2, FAT1, FAXC, FHOD3, FLRT3, FRAS1, GALNT18, GAREM1, GPC1, GPR37, GTF2IRD1, HSPA12A, HSPA4L, IFT22, KCNIP3, KCTD1, KIAA1217, KIAA1549, KIAA1549L, LARP6, LIMCH1, LRIG3,
LRP11, LRP4, LRRC49, LYPD6, MAGI1, MAP2, MARK1, MATCAP2, MID1, MYO10, NCKAP1, NCS1, NFIB, NUAK1, OSCP1, PARD3, PARVA, PCDH7, PCLO, PFN2, PITPNM3, PPFIBP1, PTPN14, PTPN21, PTPRF,
PTPRK, PTPRU, RASAL2, RBFOX2, SCARA3, SERTAD4, SEZ6L2, SHROOM2, SHROOM3, SOX9, SPTBN2, STOX2, TACC2, TANC1, TEAD1, TFAP2A, THSD4, TJP1, TMEM132A, TRIM2, TUSC3, WNT7B, WWC1, WWTR1, YAP1,
ZNF462

Set: Scalp-ear-nipple syndrome ORPHA:2036
